# AAGCUUG

Organism: Homo sapiens
Source: miEAA, miRBase Seed family mature

microRNAs (1):
- hsa-miR-100-3p
